Organism: Mus musculus
Source: Alliance of Genome Resources disease annotations
Evidence codes: IEA electronic annotation

Associated genes (1):
- Slc9a6 (solute carrier family 9 (sodium/hydrogen exchanger), member 6): implicated via orthology, IEA based on SLC9A6 (Hsa)

Disease: X-linked female-restricted neurodegenerative disorder with Parkinsonism and cognitive impairment
A Parkinsonism that occurs in females characterized by progressive parkinsonism movement abnormalities associated with variable cognitive impairment and/or psychiatric abnormalities that has material basis in heterozygous mutation in the SLC9A6 gene on chromosome Xq26.
Identifier: DOID:0070827
Synonyms: NDPACX; neurodegenerative disorder, X-linked, female-restricted, with parkinsonism and cognitive impairment
Parent terms: is a X-linked dominant disease; is a Parkinsonism; is a neurodegenerative disease; is a cognitive disorder
